Organism: Mus musculus
Source: Mouse Genome Informatics, Mammalian Phenotype annotations of single-gene genotypes

Genes whose perturbation gives this phenotype (6):
- Cdo1 (cysteine dioxygenase 1, cytosolic): Cdo1<tm1.1Mhst>/Cdo1<tm1.1Mhst> PMID:21693692
- Kcnj6 (potassium inwardly-rectifying channel, subfamily J, member 6): Kcnj6<wv>/Kcnj6<wv> PMID:6127146
- Ndufa1 (NADH:ubiquinone oxidoreductase subunit A1): Ndufa1<tm1.1Nay>/Y PMID:28506826
- Rora (RAR-related orphan receptor alpha): Rora<sg>/Rora<sg> PMID:6127146
- Slc6a13 (solute carrier family 6 (neurotransmitter transporter, GABA), member 13): Slc6a13<tm1.2Ncd>/Slc6a13<tm1.2Ncd> PMID:22896705
- Slc6a6 (solute carrier family 6 (neurotransmitter transporter, taurine), member 6): Slc6a6<tm1Dhau>/Slc6a6<tm1Dhau> PMID:11772953

Further genes annotated to more specific terms (3):
Cbs, Cth, Dao

Phenotype: decreased taurine level
reduction in the amount of taurine, an amino sulfonic acid that is the 2-amino derivative of ethanesulfonic acid; taurine is a naturally occurring amino acid derived from methionine and cysteine metabolism
Identifier: MP:0030636
Synonyms: reduced taurine level
Parent terms: is a decreased amino acid level; is a abnormal taurine level
Child terms with annotated genes: decreased circulating taurine level (4)
